Organism: Homo sapiens
Source: Enrichr library GO Biological Process 2026
Set type: genes annotated to a Gene Ontology biological process
Resource: http://www.geneontology.org/

Genes (14):
- CD80 (CD80 molecule)
- EBI3 (Epstein-Barr virus induced 3)
- FOXJ1 (forkhead box J1)
- HAVCR2 (hepatitis A virus cellular receptor 2)
- IL12A (interleukin 12A)
- IL12RB2 (interleukin 12 receptor subunit beta 2)
- IL18 (interleukin 18)
- IL18BP (interleukin 18 binding protein)
- IL27RA (interleukin 27 receptor subunit alpha)
- IL6ST (interleukin 6 cytokine family signal transducer)
- LGALS9 (galectin 9)
- RC3H1 (ring finger and CCCH-type domains 1)
- SMAD7 (SMAD family member 7)
- XCL1 (X-C motif chemokine ligand 1)

Gene set: Neg Reg Adaptive Imm Response Based on Som Recomb of Imm Recs Built Fm Immunoglobulin Superf Dom (GO:0002823)
